GO term: translation repressor activity
Species: Gallus gallus
Database: Gene Ontology annotations
Description: Antagonizes ribosome-mediated translation of mRNA into a polypeptide.
Identifier: GO:0030371
Parent terms: is a translation regulator activity
Child terms with annotated genes: mRNA regulatory element binding translation repressor activity (11)
Aspect: molecular function
Evidence codes: IBA biological aspect of ancestor; IEA electronic annotation; ISS sequence or structural similarity

Genes annotated directly (3):
- C8orf88 (chromosome 8 open reading frame 88): enables, IBA
- EIF4EBP2 (eukaryotic translation initiation factor 4E binding protein 2): enables, IBA; IEA
- PAIP2B (poly(A) binding protein interacting protein 2B): enables, ISS; IBA

Genes annotated directly: enables, IEA (5):
- FMR1 (Fragile X messenger ribonucleoprotein 1)
- SERBP1 (SERPINE1 mRNA binding protein 1)
- SAMD4A (sterile alpha motif domain containing 4A)
- CYFIP1 (cytoplasmic FMR1 interacting protein 1)
- TRIM71 (tripartite motif containing 71)

Further genes annotated to more specific terms (10):
GIGYF2 TYMS CPEB3 ZFP36L2 CPEB4 SHMT1 CPEB2 PURA CELF2 CPEB1
